Transcription factor: ZNF480 (zinc finger protein 480)
Species: Homo sapiens
Database: ChEA3 tissue library, colon
Content: genes co-expressed with the factor in samples of this tissue

Co-expressed genes (300):
AP002962.1, KCNV1, EFCAB6, ERVW-1, FGF13, TRAPPC3L, SPTLC3, CFAP69, ADAM32, FBXO15, CCDC144A, HTN1, TIGD1, CYP46A1, CLN5, CYB5R5, CCDC169, NXNL2, ZC3H11D, CSMD3, LDHAL6CP, OPRM1, TMEM213, SPATA6L, SRD5A1,
EPPIN, KLRD1, PGBD2, CACNB4, ZNF780A, INTU, CFAP251, CCDC122, HTRA4, AC008072.1, LCLAT1, TOGARAM2, TCTN1, RP5-1000K24.2, OLA1P3, ZSCAN30, TMC2, KIR3DX1, POTEC, PCDHA4, ADAMTS16, SLC7A14, TPH2, POU5F2, SLFN12L,
GPR137C, DYNAP, GLIPR1L2, FAM228B, SSTR2, KCNB1, SCRG1, TTC34, PPP5D1P, RGSL1, IQCF3, AKR1B15, UNC80, ATP5F1AP10, ZNF471, RPS4XP5, ZNF37A, SLC1A6, CCDC144BP, ANKRD20A19P, ASPA, SULT1C5P, CCDC30, GALR1, PLEKHA5,
RP11-453N18.1, ZNF493, PARP15, FAM241A, PUS7L, ZNF445, CTCFL, TPRXL, KIF6, MTRFR, RP11-484L7.2, MCF2L2, NTRK3, RP11-169L17.3, TMPRSS11B, TCAF2, MAGI2, HNRNPA1P54, ZNF562, FAM227A, GTF2IP7, LINC02898, TTC7B, FAM47E, PLEKHD1,
L2HGDH, PLEKHA1, APOL4, CASP14, KYNU, TEX9, RP11-574M7.1, CYP4F8, TECRL, CFL1P1, TEX35, XRCC2, KCNMB3, GRM1, RP11-749H20.3, ZNF37BP, CFAP221, UNC13C, ZNF382, ZFP42, ZDHHC15, SFXN2, DRC8, MGAT4C, ZNF774,
EFHC1, EFCAB3, CTD-2554C21.2, NFX1, CCDC38, CACNA1A, HYDIN, ZKSCAN3, ANKRD20A3P, ARHGAP28, PLA2G2C, PGBD4, SEC14L6, BEND6, ZYG11A, AC000367.1, AC004076.7, ZNF891, PRDM14, APELA, FYB2, FRK, ZNF542P, XKR5, AP4S1,
GLB1L3, RPAP2, TRMT9B, ACBD7, YWHAQP5, ZNF626, SLITRK5, STK33, AL023806.1, PKD1L2, ANKRD20A8P, BSND, NEGR1, ZNF527, USP8, TP63, RP11-386I23.1, OR11A1, TPTEP1, DELEC1, MIPOL1, DENND2C, PRDM5, INO80C, AC063976.7,
WHAMMP2, ST8SIA5, C8orf34, CCL16, CFAP74, NOPCHAP1, FBXW12, RP11-402K9.1, GCSAML, KCNA7, PLA2G4D, RP11-99A14.1, SHISA9, SCD5, ZNF826P, PINLYP, NANOG, AP003068.18, C2CD3, C2orf92, RP11-58E21.1, ZNF670-ZNF695, ZNF675, CPN2, SLC19A4P,
METTL8, SHC4, ORC4, CCDC125, SV2C, KLF8, WHAMMP3, RP11-678L1.1, ZNF225, AP006285.1, AP006285.2, FTO, ZNF333, ACOXL, CNDP1, ZNHIT3, SUCLG2P4, ZFP82, CTD-2206N4.4, DNAH11, ZNF667, TPTE2P2, ANKLE1, SLC4A8, ZNF419,
EFCAB12, ASB18, CRPPA, OR7D2, CPAMD8, ZNF470, WTIP, PCDH15, TNFRSF9, EYS, CFAP107, GRM7, PAAF1, MYLK3, ZFP14, ANKRD30A, ZNF568, PRDM7, SLC24A2, SLC22A25, SFT2D3, TMPRSS12, RILPL1, SCART1, SZT2,
SLC16A10, PATE4, ZNF99, PDE11A, ADGRD2, PDE4DIP, RP11-455G16.1, SAG, ASB3, CHRM5, FAM186A, KIAA2012, CCDC81, BEST3, CFAP92, CGA, RAX2, TMEM78, A2ML1, GVQW1, GYG2P1, TBC1D7, ORC6, AVL9, GADL1,
HTN3, TPTE, CYP1A2, MTO1, EML6, ZNF233, TCF23, ALG11, CEP126, ADCY2, RP11-762H8.2, AC008132.13, CTD-2062F14.2, SIGLEC15, WDPCP, RP11-307A17.2, ANKRD18B, TNR, C2orf81, HSP90AB7P, ZNF26, ZNF365, NPFFR1, PPIAL4G, CRYBB2P1
